Organism: Homo sapiens
Source: ScType database
Tissue: Liver

Expressed markers (41):
AGR2 ALB ALPL AQP1 AQP4 CD24 CFTR CLDN4 CXCL1 CXCL6 DEFB1 ELF3 EPCAM FXYD2 GGT1 GGT6 GGT7 GPBAR1 HNF1B ITGB4 JAG1 KCNN2 KRT19 KRT7 KRT8
LCN2 LGALS2 LGALS4 MMP7 MUC5B ONECUT2 PIGR SCGB3A1 SLC4A2 SOX9 SPP1 SSTR2 TACSTD2 TFF1 TFF2 TFF3

Cell type: Cholangiocytes, Liver
